GO Molecular Function Annotations 2015
Organism: Homo sapiens
Source: Harmonizome

SLC1A4, SLC1A5, SLC38A3, SLC38A7 (l-glutamine transmembrane transporter activity; Catalysis of the transfer of L-glutamine from one side of a membrane to the other. L-glutamine is 2-amino-4-carbamoylbutanoic acid. (Gene Ontology, GO_0015186))
ABCB9, TAP1, TAP2, TAPBP (peptide-transporting atpase activity; Catalysis of the reaction: ATP + H2O + peptide(in) = ADP + phosphate + peptide(out). Peptides exported include alpha-hemolysin, cyclolysin, colicin V and siderophores from Gram-negative bacteria, and bacteriocin, subtilin, competence factor and pediocin from Gram-positive bacteria. (Gene Ontology, GO_0015440))
HERC5, UBE2E1, UBE2E2, UBE2L6 (isg15 transferase activity; Catalysis of the transfer of ISG15 from one protein to another via the reaction X-ISG15 + Y --> Y-ISG15 + X, where both X-ISG15 and Y-ISG15 are covalent linkages. (Gene Ontology, GO_0042296))
IP6K1, IP6K2, IP6K3, PPIP5K1, PPIP5K2 (inositol hexakisphosphate 5-kinase activity; Catalysis of the reaction: ATP + 1D-myo-inositol 1,2,3,4,5,6-hexakisphosphate = ADP + 5-diphospho-1D-myo-inositol (1,2,3,4,6)pentakisphosphate. (Gene Ontology, GO_0000832))
NHERF4 (cyclase inhibitor activity; Decreases the activity of an enzyme that catalyzes a ring closure reaction. (Gene Ontology, GO_0010852))
ACP3 (thiamine phosphate phosphatase activity; Catalysis of the hydrolysis of thiamine phosphate. (Gene Ontology, GO_0042131))
SLC19A2, SLC19A3, SLC23A1, SLC23A2, SLC5A6, TSPAN1 (vitamin transmembrane transporter activity; Enables the transfer of a vitamin from one side of a membrane to the other. (Gene Ontology, GO_0090482))
SLC31A1 (copper uptake transmembrane transporter activity; Catalysis of the transfer of a solute or solutes from one side of a membrane to the other according to the reaction: Cu+(out) = Cu+(in). (Gene Ontology, GO_0015088))
TARS1, TARS2, TARS3 (threonine-trna ligase activity; Catalysis of the reaction: ATP + L-threonine + tRNA(Thr) = AMP + diphosphate + L-threonyl-tRNA(Thr). (Gene Ontology, GO_0004829))
TOP1, TOP1MT, TOP2A, TOP2B, TOP3A, TOP3B (dna topoisomerase activity; Catalysis of the transient cleavage and passage of individual DNA strands or double helices through one another, resulting a topological transformation in double-stranded DNA. (Gene Ontology, GO_0003916))
AK9, DTYMK (nucleoside phosphate kinase activity; Catalysis of the reaction: ATP + nucleoside phosphate = ADP + nucleoside diphosphate. (Gene Ontology, GO_0050145))
RTCB (rna ligase activity; Catalysis of the formation of a phosphodiester bond between a hydroxyl group at the end of one RNA chain and the 5'-phosphate group at the end of another. (Gene Ontology, GO_0008452))
CRY1, CRY2 (dna photolyase activity; Catalysis of the repair of a photoproduct resulting from ultraviolet irradiation of two adjacent pyrimidine residues in DNA. (Gene Ontology, GO_0003913))
SLC16A12, SLC6A8 (creatine transmembrane transporter activity; Enables the directed movement of creatine across a membrane. Creatine is a compound synthesized from the amino acids arginine, glycine, and methionine that occurs in muscle. (Gene Ontology, GO_0005308))
TAC1 (neurokinin receptor binding; Interacting selectively and non-covalently with a neurokinin receptor. (Gene Ontology, GO_0031834))
PHOSPHO1 (phosphoethanolamine phosphatase activity; Catalysis of the reaction: O-phosphoethanolamine + H2O = ethanolamine + phosphate. (Gene Ontology, GO_0052732))
RNGTT, THG1L, USP14 (rna guanylyltransferase activity; Catalysis of the posttranscriptional addition of a guanyl residue to the 5' end of an RNA molecule. (Gene Ontology, GO_0008192))
SLC11A2 (nickel cation transmembrane transporter activity; Catalysis of the transfer of nickel (Ni) cations from one side of a membrane to the other. (Gene Ontology, GO_0015099))
AOX1, XDH (xanthine dehydrogenase activity; Catalysis of the reaction: xanthine + NAD+ + H2O = urate + NADH + H+. (Gene Ontology, GO_0004854))
LDHA, LDHAL6A, LDHAL6B, LDHB, LDHC (l-lactate dehydrogenase activity; Catalysis of the reaction: (S)-lactate + NAD+ = pyruvate + NADH + H+. (Gene Ontology, GO_0004459))
CLEC3B (kringle domain binding; Interacting selectively and non-covalently with a kringle domain. Kringle domains are protein domains that fold into large loops stabilized by 3 disulfide linkages, and are important in protein-protein interactions with blood coagulation factors. (Gene Ontology, GO_0036143))
SLC11A2 (lead ion transmembrane transporter activity; Catalysis of the transfer of lead (Pb) ions from one side of a membrane to the other. (Gene Ontology, GO_0015094))
ABCB6 (heme-transporting atpase activity; Catalysis of the reaction: ATP + H2O + heme(in) = ADP + phosphate + heme(out). (Gene Ontology, GO_0015439))
DGUOK (deoxyguanosine kinase activity; Catalysis of the reaction: 2'-deoxyguanosine + ATP = ADP + dGMP + 2 H(+). (Gene Ontology, GO_0004138))
CMPK1, CMPK2 (ump kinase activity; Catalysis of the reaction: ATP + UMP = ADP + UDP. (Gene Ontology, GO_0033862))
SLC25A19 (deoxynucleotide transmembrane transporter activity; Catalyzes transport of all four deoxy (d) NDPs, and, less efficiently, the corresponding dNTPs, in exchange for dNDPs, ADP, or ATP. (Gene Ontology, GO_0030233))
CDKAL1 (transferase activity, transferring alkylthio groups; Catalysis of the transfer of an alkylthio group from one compound (donor) to another (acceptor). (Gene Ontology, GO_0050497))
ABCD1 (fatty-acyl-coa transporter activity; Enables the directed movement of a fatty acyl CoA group into, out of or within a cell, or between cells. A fatty acyl CoA group is any acyl group derived from a fatty acid with a coenzyme A group attached to it. (Gene Ontology, GO_0015607))
DOLK (dolichol kinase activity; Catalysis of the reaction: CTP + dolichol = CDP + dolichyl phosphate. (Gene Ontology, GO_0004168))
DDAH1, DDAH2 (dimethylargininase activity; Catalysis of the reaction: N(G),N(G)-dimethyl-L-arginine + H2O = dimethylamine + L-citrulline. (Gene Ontology, GO_0016403))
